Regulator: CAVIN1 (caveolae associated protein 1)
Species: Homo sapiens
Database: RegNetwork

Targets (2):
ZNF148, TTF1
